# behavioral response to nicotine

Organism: Homo sapiens
Source: Gene Ontology annotations
Aspect: biological process
Evidence codes: IEA electronic annotation; IMP mutant phenotype; ISS sequence or structural similarity

Any process that results in a change in the behavior of an organism as a result of a nicotine stimulus.

Genes annotated directly (8):
- CHRNA3 (cholinergic receptor nicotinic alpha 3 subunit): involved in, IMP PMID:18227835
- CHRNA4 (cholinergic receptor nicotinic alpha 4 subunit): involved in, IMP PMID:17955458; IMP PMID:20881005
- CHRNA5 (cholinergic receptor nicotinic alpha 5 subunit): involved in, IMP PMID:18227835; IMP PMID:20881005
- CHRNA6 (cholinergic receptor nicotinic alpha 6 subunit): involved in, ISS; IEA
- CHRNB1 (cholinergic receptor nicotinic beta 1 subunit): involved in, IMP PMID:16874522
- CHRNB2 (cholinergic receptor nicotinic beta 2 subunit): involved in, IMP PMID:17559419; IMP PMID:20881005
- GRM2 (glutamate metabotropic receptor 2): involved in, IEA
- PPARA (peroxisome proliferator activated receptor alpha): involved in, IEA

Identifier: GO:0035095
Synonyms: behavioural response to nicotine
Parent terms: is a adult behavior; part of response to nicotine
